microRNA set: regulation of ERK1 and ERK2 cascade (GO:0070372)
Species: Rattus norvegicus
Database: miEAA, GO Annotations mature

microRNAs (1):
- rno-miR-145-5p
